Transcription factor: FOXS1 (forkhead box S1)
Species: Homo sapiens
Database: ChEA3, Enrichr query co-occurrence library
Content: the 300 genes that most often appear with the factor in gene lists submitted for enrichment analysis

Co-occurring genes (298):
COL1A1, DLEC1, TAGLN, SERPINE1, PDGFRB, MGP, COL5A1, CCL2, CXCL10, BHLHE40, TINAGL1, BGN, CCN2, COL3A1, PMEPA1, MYL9, ACTA2, COL1A2, INHBA, EGR1, COL4A1, LOX, CXXC1, FN1, THBS1,
IGFBP7, COL5A2, TGFBI, LRRC32, LOXL2, TIMP1, CYP1B1, FBN1, COL18A1, CD248, PGF, ATF3, COL5A3, LOXL1, CCN1, CCDC80, COL6A3, POSTN, SPARC, ANGPTL4, CXCL12, IER3, COL6A2, SNAI1, ID3,
DDR2, HMOX1, AURKB, TGM2, FBLN2, COL8A1, HOOK2, FOS, PTP4A3, CSPG4, SMIM29, TNC, TIMP3, ADAMTS1, PLAU, COL4A2, CCN4, THBS2, SERPINF1, CDKN1A, GDF15, VCAM1, MMP2, EGR2, GADD45B,
IGFBP5, FSTL1, ACTG2, PXDN, AQP1, IGFBP3, LTBP3, OLFML3, HEYL, EMP1, CNN1, CREB3L1, COL6A1, SERPINB8, HSPB1, FBLN5, PRRX1, MYC, IGFBP6, NGF, COL15A1, MCAM, EMILIN1, MYLK, PCOLCE,
CPA4, EDNRA, TM4SF1, MRC2, TNFAIP2, COL12A1, LIF, PRSS23, DCN, JUNB, SGK1, ADAM19, NES, THBD, GGT5, THY1, CTHRC1, IGFBP4, COL16A1, TMEM119, ADAM12, EDN1, TGFB2, CNTN1, S1PR3,
TNFRSF12A, SPON2, ADM, SPHK1, AEBP1, RGS16, GREM1, PLAUR, CRISPLD2, OLFML2B, LUM, NOTCH3, LAMA4, ANKRD1, CFH, GEM, ANGPTL2, NNMT, NCOA3, LGALS1, AXL, HIC1, VSIG2, CDH11, CSTB,
SEMA7A, MMP14, ACKR3, C1QTNF1, ITGA5, PTGS2, ID1, CALD1, GPRC5A, SERPINE2, ISLR, DUSP5, FAP, SULF1, RHOJ, DUSP12, PDGFRA, HBEGF, MN1, SOCS3, VIM, CAV1, PLAT, FOXC2, DDIT4,
PLPPR3, CD44, GASK1B, GPNMB, S100A4, OSER1, TNS1, IL1R1, SYNPO, COL11A1, SERPINH1, NID1, ADAMTS4, GLIPR2, NRP1, IFIT3, NR4A1, DES, ITGA11, SRPX2, C3, FXYD5, MT2A, PLK2, FOSB,
VASN, ERLN, CCND1, VCAN, FST, FLNC, NUPR1, RGS4, SERPING1, PDK4, MFAP4, SOX9, ANXA1, FHL2, PDGFB, CTSK, LPAR1, JUN, HAS2, ADAMTS5, PROCR, PTX3, SLC2A1, TNFAIP6, TGFB1I1,
MAFF, LTBP1, FMO4, CX3CL1, CRYAB, BTG2, CEBPD, NID2, GATD3, MRTFA, NR2F2, HTRA1, DUSP6, FOSL1, PRELP, RGS5, MMP9, VGLL3, GNG11, TGFB3, MFAP2, ADGRA2, SLIT1, ENG, IFITM3,
UNC5B, EFEMP1, GBP2, RUNX1, KCNE4, RCN3, IFITM1, PXMP2, GADD45G, EPHA2, PTGIS, MFAP5, ISG15, ITGB3, CXCL14, SDC4, ARHGDIB, FKBP10, ASPN, PHLDA1, ADAMTS2, FZD2, ENC1, ITGBL1, CAVIN2,
BTF3P11, S100A6, LMOD1, CEBPB, KLF2, EBF1, MXRA8, IL6, CAPN5, ARID4A, CRLF1, LRIG1, LAMC2, TXNIP, PTN, MAFB, PCDH18, FSCN1, CYGB, COL14A1, ESM1, ERRFI1, ATOH8
